Organism: Gallus gallus
Source: Gene Ontology annotations
Aspect: molecular function
Evidence codes: IEA electronic annotation

Genes annotated directly (3):
- TACR1: enables, IEA
- TACR2: enables, IEA
- TACR3: enables, IEA

GO term: tachykinin receptor activity
Combining with a tachykinin neuropeptide and transmitting the signal across the membrane by activating an associated G-protein.
Identifier: GO:0004995
Parent terms: is a neuropeptide receptor activity
